iron ion binding
Homo sapiens, Harmonizome dataset GO Molecular Function Annotations 2025

Interacting selectively and non-covalently with iron (Fe) ions. (Gene Ontology, GO_0005506)

Link: http://amigo.geneontology.org/amigo/term/GO:0005506
Set type: molecular function
Association: gene-molecular function associations from curated gene annotations
Measurement: association by literature curation

Genes (58):
- ABCE1 (ATP binding cassette subfamily E member 1)
- ACO2 (aconitase 2)
- ACP5 (acid phosphatase 5, tartrate resistant)
- ADO (2-aminoethanethiol dioxygenase)
- AGMO (alkylglycerol monooxygenase)
- ALKBH1 (alkB homolog 1, histone H2A dioxygenase)
- ALKBH2 (alkB homolog 2, alpha-ketoglutarate dependent dioxygenase)
- ALKBH3 (alkB homolog 3, alpha-ketoglutarate dependent dioxygenase)
- ALKBH8 (alkB homolog 8, tRNA methyltransferase)
- ALOX15 (arachidonate 15-lipoxygenase)
- ALOX15B (arachidonate 15-lipoxygenase type B)
- ALOX5 (arachidonate 5-lipoxygenase)
- AOX1 (aldehyde oxidase 1)
- CDO1 (cysteine dioxygenase type 1)
- CIAPIN1 (cytokine induced apoptosis inhibitor 1)
- CYP2R1 (cytochrome P450 family 2 subfamily R member 1)
- CYP3A4 (cytochrome P450 family 3 subfamily A member 4)
- DNAJC24 (DnaJ heat shock protein family (Hsp40) member C24)
- DOHH (deoxyhypusine hydroxylase)
- DPH3 (diphthamide biosynthesis 3)
- EGLN1 (egl-9 family hypoxia inducible factor 1)
- EGLN2 (egl-9 family hypoxia inducible factor 2)
- EGLN3 (egl-9 family hypoxia inducible factor 3)
- ETHE1 (ETHE1 persulfide dioxygenase)
- FBXL5 (F-box and leucine rich repeat protein 5)
- FDX1 (ferredoxin 1)
- FECH (ferrochelatase)
- FTH1 (ferritin heavy chain 1)
- FTHL17 (ferritin heavy chain like 17)
- FTL (ferritin light chain)
- FTMT (ferritin mitochondrial)
- FTO (FTO alpha-ketoglutarate dependent dioxygenase)
- FXN (frataxin)
- HAAO (3-hydroxyanthranilate 3,4-dioxygenase)
- HIF1AN (hypoxia inducible factor 1 subunit alpha inhibitor)
- ISCA2 (iron-sulfur cluster assembly 2)
- ISCU (iron-sulfur cluster assembly enzyme)
- JMJD6 (jumonji domain containing 6, arginine demethylase and lysine hydroxylase)
- KDM3A (lysine demethylase 3A)
- KDM7A (lysine demethylase 7A)
- LCN2 (lipocalin 2)
- LTF (lactotransferrin)
- MELTF (melanotransferrin)
- MIOX (myo-inositol oxygenase)
- NFU1 (NFU1 iron-sulfur cluster scaffold)
- PHF2 (PHD finger protein 2)
- PHF8 (PHD finger protein 8)
- PHYH (phytanoyl-CoA 2-hydroxylase)
- PLOD3 (procollagen-lysine,2-oxoglutarate 5-dioxygenase 3)
- PPP1CA (protein phosphatase 1 catalytic subunit alpha)
- RIOX1 (ribosomal oxygenase 1)
- SCD (stearoyl-CoA desaturase)
- SCD5 (stearoyl-CoA desaturase 5)
- SNCA (synuclein alpha)
- TET1 (tet methylcytosine dioxygenase 1)
- TET2 (tet methylcytosine dioxygenase 2)
- TF (transferrin)
- TYW5 (tRNA-yW synthesizing protein 5)
